microRNA set: PARPBP
Species: Homo sapiens
Database: miEAA, NPInter mature

microRNAs (22):
hsa-miR-519d-3p, hsa-miR-224-5p, hsa-miR-186-3p, hsa-miR-526b-3p, hsa-miR-374b-3p, hsa-miR-190b-5p, hsa-miR-361-3p, hsa-miR-3129-5p, hsa-miR-106a-3p, hsa-miR-346, hsa-miR-93-3p, hsa-miR-106b-3p, hsa-miR-202-3p, hsa-miR-452-3p, hsa-miR-200b-5p, hsa-miR-758-3p, hsa-miR-190a-5p, hsa-miR-335-3p, hsa-miR-374a-3p, hsa-miR-429, hsa-miR-376c-3p, hsa-miR-20b-3p
